regulation of cardiac muscle tissue regeneration
Danio rerio, Gene Ontology annotations

Any process that modulates the frequency, rate or extent of cardiac muscle tissue regeneration.

Identifier: GO:1905178
Parent terms: is a regulation of developmental growth
Regulates: regulates cardiac muscle tissue regeneration
Aspect: biological process
Evidence codes: IMP mutant phenotype

Genes annotated directly (4):
- cox7a1 (cytochrome c oxidase subunit 7A1): acts upstream of or within, IMP PMID:38701784
- shha (sonic hedgehog signaling molecule a): acts upstream of or within, IMP PMID:28513431
- tbx20 (T-box transcription factor 20): acts upstream of or within, IMP PMID:32850848
- trpc6a (transient receptor potential cation channel, subfamily C, member 6a): acts upstream of or within, IMP PMID:38259319
